Disease: non-syndromic X-linked intellectual disability 100
Species: Caenorhabditis elegans
Database: Alliance of Genome Resources disease annotations
Description: A non-syndromic X-linked intellectual disability characterized by mild to moderate intellectual disability that has material basis in hemizygous mutation in the KIF4A gene on chromosome Xq13.1.
Identifier: DOID:0112040
Synonyms: INTELLECTUAL DISABILITY, X-LINKED 100; MRX100; XLID100; X-linked intellectual developmental disorder 100; X-linked mental retardation 100
Parent terms: is a non-syndromic X-linked intellectual disability; is a X-linked recessive disease
Evidence codes: IEA electronic annotation

Associated genes (1):
- klp-19 (Kinesin-like protein klp-19): implicated via orthology, IEA based on KIF4A (Hsa)
